Organism: Homo sapiens
Source: Harmonizome dataset Klijn et al., Nat. Biotechnol., 2015 Cell Line Gene Expression Profiles
Set type: cell line
Association: gene-cell line associations by differential expression of gene across cell lines
Measurement: gene expression by RNA-seq

High expression (1640):
RHBDD1, LINC01023, HVCN1, ISY1, NUBP2, ISY1-RAB43, PIH1D1, SCARNA9, DHPS, SAMD10, TLK1, KTI12, RILPL2, MICOS13, MIR611, PSMB10, ZNF485, SNRPD2, ERH, TP53, LOC143188, CHCHD5, RPL10, SLC25A6, LOC100507071,
BNIP2, EIF3F, NUB1, ARHGAP17, PRPF6, SCIMP, INTS11, MOB2, RTTN, NOTCH4, LOC100130950, MBD2, GGA1, UBXN1, POLR2D, RHOBTB2, TRMT112, NUBP1, PMAIP1, DUSP22, SLC39A9, UST, TIFA, SAXO4, CDCA4,
EXOSC5, TEC, NR1H2, DDX39A, TUT1, DHRSX, TIMM13, GPER1, BCKDHA, TPGS1, LOC100653247, CCDC28A, NSUN5, UBA6-DT, RELB, LOC148413, MRPL20, THAP2, RHEBL1, RPS7, MTHFD1L, C19orf25, RUVBL2, DIRAS1, PAOX,
RPL6, NFKBIE, TENT2, DDX50, THG1L, PPP4C, BTNL9, TWNK, RNGTT, SF3A2, EIF2S3, MYADML2, GAR1, C20orf204, PLAC8, MRPL54, LOC100287015, AAAS, MIR4680, DGUOK, NT5DC1, APBA3, PILRA, MRPL23, DOK3,
BCL2, PPIH, NFKB1, RPL18, NHLRC4, SNN, AURKAIP1, TXNL1, HMGA1P4, PDE6G, WDR83, RSL24D1, YJU2, CD27, TIMM10, SARNP, UBL7, VPS4B, SNU13, C2orf81, AKAP17A, WDR18, METTL18, CZIB, ARL14EP,
BFSP2, CD74, PPP5D1P, PRKX, TMEM258, CARS1, PTPN6, LOC100129034, MRPL53, PRMT1, SERF2-C15ORF63, CD72, BIK, CIAO2B, SLC4A1, GNG7, ENTPD1-AS1, RPLP2, DUSP2, BBC3, CD27-AS1, SMU1, WDR83OS, PPP2R5C, PSMB8,
RPS25, CARMIL2, TMEM243, SRP14, RPF2, EGR2, ZNF830, NOC2L, HMGA1P8, NSMCE3, MIR4707, CD79A, CDC26, NDUFA11, RNU7-1, GEMIN8, ASPHD2, CINP, RPS5, LOC100506551, C14orf93, PDCD7, CNPY3, UQCC4, TVP23A,
ENTPD1, MCRS1, SLC4A5, SMARCB1, SART3, LAMP3, TNFRSF13C, HLA-F, SEPTIN1, WDR41, MAGOH, FRG1, UXT-AS1, TRIM72, PEX16, RACK1, MTRFR, CKS1B, TBC1D1, PARG, DPM2, MEF2B, ZNF805, EIF3C, NSMCE1,
PSMB9, THAP9, BORCS8-MEF2B, HCP5, MYG1, CCDC61, TCEANC2, ANP32B, CLPP, MGC16142, RAB3GAP1, PIK3C3, NEK6, UBE2I, DDX18, RMI2, ACP5, SUV39H1, TMX3, ELAC1, TXN2, NDUFA13, LOC100507599, LOC100508329, CFAP73,
CCDC22, ALDH16A1, ACBD6, MPC1, BTF3, USPL1, RPS27, SHMT2, RPL35, GCSAM, SHOC2, TDP1, TFEB, HYPK, PIK3CD, IK, EIF3CL, NFKBID, MON1B, ZFAT, MAD2L1, MPLKIP, DNAJC14, NOP53, WARS1,
HMCES, DDX23, ZNF586, GPANK1, SMG1P1, EIF4EBP3, PHACTR1, HLA-DOB, CHLSN, MRPL10, MRM2, UBE2J2, PRKRA, FEN1, ADSL, WDR89, FCMR, MYH11, TOP1P1, PIP4K2A, MID1IP1, EIF3G, RABEP2, ZNF227, LRRK1,
FADS3, GANC, RRM2, MCM5, RPS13, TGIF2, POLR1B, SFT2D3, URM1, LOC100508408, LENG1, WRAP53, COPE, ALKBH2, CDC42SE2, MAT2B, ACSF3, WDR24, TXNL4B, CPSF3, RGS19, CCNDBP1, ZEB1-AS1, TNFRSF10A-DT, SNX25,
PIM3, NEK8, EIF3K, GPR146, PTP4A3, MED6, NSUN6, LGALS9, SIRT6, ITFG2, SMIM45, RMND5B, TBX19, TATDN3, PIK3AP1, EIF3D, MAP4K1, CD22, COMMD10, CHMP2A, RAD23A, SNX11, TMA16, U2AF1, POLR2M,
LONP1, ZNF263, CRLF3, SLU7, SYCE1L, NUDCD3, LOC100289495, MOB3A, LOC100505549, MND1, NIPSNAP3B, RAC2, DPH2, PPFIBP2, SFT2D1, E2F4, EIF4EBP1, RAB11B-AS1, BAG5, ZBTB49, EMID1, CPNE5, PDCD4, ATF4, TRAPPC2B,
ATG4C, LOC100506083, CSK, EPM2A, ZCCHC7, GPSM3, TMEM186, ADM2, SELENOH, ZBTB32, ALDH5A1, MIR1307, IFI30, LYPLAL1, AIP, DHX8, ST6GALNAC4, LOC286367, RFX5, EEF1B2, ST13, TBX21, MIR3655, CDCA5, MRPL42P5,
MIR922, ITGAM, H3-3A, LOC285819, HASPIN, METTL13, MCPH1, CLEC16A, TLR1, OAZ1, HMGB1, ALPK1, ZBED1, TSG101, C2orf68, IRF5, UVRAG, RNF41, KDSR, HIKESHI, PHC1, LINC00847, RNF5, PTMA, SERPINB9,
NIP7, ZFAT-AS1, AKIRIN2, TKFC, TLR9, PRPF4, RPL19, RPS23, RPS14, LAT2, NSA2, CYLD, UBE2N, CENPM, PARVB, MRPL28, PES1, ZNF235, PMVK, YPEL1, SIPA1, ARL6IP4, NOB1, DDB2, CD83,
NFATC1, RPL18A, NUTF2, SDAD1, C15orf62, IL16, COLEC11, TMEM266, TRIM69, NIPA2, MIDEAS, ZNF296, ESR2, ZNF653, PROSER1, EIF2A, S1PR2, ZNF275, RPL3, UBL5, MIR1227, RIOK1, HLA-L, PYCR2, TESK2,
C19orf53, TRIM22, WAS, POLH, TTI2, PATL2, LSM7, PPIE, SUMO1P3, ABCB9, ERICH1, PROX2, CEPT1, DENND4A, TMSB4X, SF3B5, POLR3D, RPL13, RPS9, ABI1, MED28, CEBPZ, CCDC25, NARS1, C6orf52,
RPS16, TNFAIP8, TIPE1, SNRPG, SNHG8, TRAPPC6A, TMEM116, ZNF101, CCDC50, GTPBP1, CACNB4, RPS11, FBXO25, LOC400099, LOC100128164, EIF2B2, SH3BGRL, GRAMD1A, OXA1L, IGBP1, NAPA-AS1, SCARNA17, CDIP1, SERF2, LCT,
FCHO1, EHD1, SGPP1, HIGD1B, TIPRL, ZNF394, BCAS4, PHLPP1, PSMB1, FOXP3, CFAP68, PUDP, NLRC5, MAN2B1, AURKC, NACA2, ISCU, SMAD4, P2RX5, ZHX2, DNASE2, HLA-A, COL9A2, AURKAP1, SLC25A53,
COX18, HLA-E, COX17, CDT1, SEPTIN6, MTERF4, TUBGCP2, DPM3, TFB2M, TRMT2A, RPL24, LOC389906, B2M, SSBP1, ZNF547, KARS1, AQR, C12orf57, UBL7-DT, LINC00926, RRP12, VDAC2, GPATCH11, BID, SGPP2,
LOC728743, RPL36AL, PRR29, SNX29, USP3-AS1, RPS8, SLC39A3, SEPTIN7, LOC100507462, NUDT1, NOP10, EIF2S2, GARS1, H4C5, RPS20, MT-TF, SNRPE, RPL28, LOC100287329, DCAF17, SUMO1, NDUFA2, KAT8, SP140, IKZF2,
COX7A2L, RPL13AP5, ZFP69B, ASS1, SHLD1, SDHAF2, BATF3, TSSC4, PYCARD-AS1, BTN3A2, SART1, STX10, NTHL1, CLEC2D, RNF126, MRAP, EPB41L4A-AS1, TIMM23, ZNF814, RPL34, COXFA4L2, DENND6B, RABGAP1L, MBD1, PCGF5,
CD37, COMMD5, LOC100506354, FAU, DRAM2, TADA1, SCLT1, SMC6, CARNS1, DNAJB7, SLC15A3, POMP, MAP4K2, LYAR, TNFSF4, ZRANB3, TBP, DHRS12, MKNK2, FERMT3, EEF2, GHDC, MIEF1, NOA1, LSM6,
COX8A, STRBP, SWAP70, TERF2IP, UNC119, HROB, ST6GAL1, SH2D3C, NRIP2, SLC60A1, CCDC192, SMIM14, H4C3, LOC100506248, SNORD125, TBC1D22A, EWSR1, CYTH1, DUT, TCF3, RPLP1, GPT2, VPS51, LOC100506023, EIF3L,
SLIRP-OT1, NFKB2, CFAP221, KIF22, ZNF284, AP1M1, LPAR5, SRA1, PSMB8-AS1, HARS1, ZNF581, ARPC3, XAB2, RRN3P3, ICAM3, DCTD, PPM1A, GTF2E2, MED26, ZNF550, UXT, SNORD51, CXorf38, IGFLR1, ZNF551,
BCL2A1, PRPF18, CLEC4A, PPHLN1, TMEM131L, CFAP97, FAM78A, TRAPPC2, POLR1D, FBXW4, ZNF154, MIR3653, TRAF3IP2-AS1, DBP, PPP2R3B, RBX1, ENKD1, SIVA1, FMO4, PDLIM1, CCDC69, MTFP1, RN7SL2, MCMDC2, CDKL3,
OGFOD2, ATG101, ZNHIT2, EHMT1, UIMC1, COX4I1, HNRNPD, PEX39, TNFAIP3, BBIP1, GABPB1-IT1, ZNHIT3, POLDIP3, ZNF646, EDC3, CORO1A, SRP54, PTPRCAP, RUBCN, FAHD2CP, C1orf162, ABHD17A, SCAND1, RPS4X, DCK,
GADD45B, MIR3940, KLHDC4, STX4, RNF113A, TSGA10, INTS9, DEPDC5, EIF1, TFIP11, FARSA, SH2B2, MARS1, LIME1, RN7SL1, ZNF233, LOC100289361, DNAJC17, SGTA, TOMM22, MIR1282, NFKBIA, ZNF815P, EBLN3P, RBMX,
ZNF524, AKNA, LOC283788, MDS2, CTSS, ORAI2, ZNF543, NECAP2, TEDC2, CNOT9, HNRNPA0, MIR3656, TMEM81, WIPI2, CCNB1IP1, NOPCHAP1, UBE2D3, MIR600, LOC285074, UQCRH, ZNF230, HMGB2, INIP, PLCL2, TKTL1,
FNBP1, TXNDC11, ERICH6, PPIL3, RPL27, FEZ1, IER2, RASGRP3, AP1B1, N4BP2L1, EXOSC8, RUFY1, GEMIN6, SIGLEC10, TAF5, GCHFR, COA8, MYBL2, LOC100506321, RCL1, CCDC9, CCND1, MYL6B, FBXL9P, CDC123,
C19orf44, FAS, STK40, DCP1B, GON7, CLK3, C4orf46, PTPN7, BCL7A, IRF2, CIAO1, UBXN6, PHF11, PLCG2, GNB1, ZBTB3, EIF3M, ELF1, DNPH1, ASPRV1, FN3KRP, POLR1H, PRPF19, LOC642441, DNMBP-AS1,
PDAP1, ATIC, TSPOAP1-AS1, PDCD11, CTBP1-AS, LYL1, PDE4A, PTER, IZUMO4, LLPH, LCK, POU2F2, RAB8A, TIMM10B, ALYREF, MCUB, RNF44, GLRX5, NUFIP1, BMP2K, PARP8, ZC3H4, FDXACB1, CHAC1, MTHFD2,
LAMTOR3, SPATA24, TEDC1, MAX, TFAP4, CCDC167, DNMBP, TMEM225B, PMCH, CSNK2B, UTP14A, SLC25A5-AS1, SMG1P2, MRPS23, APOBEC3C, CEP63, HLA-B, SMDT1, LOC648771, SMAP2, REL, CCDC12, ORC3, LCP1, ARHGAP45,
MEF2A, EIF4B, ANKRD37, MFNG, CENPH, PHGDH, PIM1, ARHGEF18, SAAL1, PTPN18, ZNF608, PSD4, XRCC3, LOC729088, HLA-DMA, ASNS, MIOS, OST4, TRPM2, RPS17, PFDN6, LIG4, H2AC20, MYBPC2, CCDC59,
PAIP2, PYCARD, ZBTB9, SSBP2, ZBED3, MIR1244-1, NLRC3, SAMM50, CATSPER3, NADK, RPL41, PIBF1, HAX1, TRIM26, HBEGF, RPL27A, GPAT2, C19orf38, ARHGEF7, C1D, POGK, IMP4, GPN3, TAP1, SNIP1,
APOL3, SLC6A16, CTSO, YAF2, PCIF1, THOC5, FAM107B, IL4I1, RNF187, PRR3, LYN, RPS19, NUP62, KDM2B, ARPC5L, ZNF341, PUS10, KLLN, TLE5, SREBF2, PYM1, RAD51B, NNAT, POLR2E, INSR,
ARL6IP6, UTP3, RPL17-C18orf32, PA2G4P4, TRIM34, LINC01128, AKT2, MIR943, TTC41P, ANAPC10, BANF1, RPS10, FEM1A, HSH2D, HNRNPA3P1, C1orf50, COX6B1, YRDC, SYNGR2, SMAD2, MUTYH, HCLS1, THOC6, STX5, COX14,
MIR4721, CATSPERD, TZMP1, KLF13, USP3, GTF2IRD2P1, WIPF1, ZFP69, CCZ1B, TRAPPC5, IFIT3, ZSCAN2, MIR3658, RASGRP1, ANP32AP1, PARP11, MAP2K5, PUS3, RPL21, TBL3, RPS18, ZNF674, DAZAP1, CAMK1D, ACP4,
LINC00662, TBC1D10C, PCBP1, LOC100507412, WDR74, SYVN1, CARINH, PLRG1, MDFIC, REP15, RAB4B, SNORD68, MRPS18A, PMF1-BGLAP, RUMY4, TRMT10B, CBLL1, PKIG, TERF2, VAMP4, NDUFA7, GHITM, PUSL1, HAUS8, SNORA7A,
CTBP1-DT, SLX1A-SULT1A3, MIR4751, MIR3682, ZNF213, SENP1, APLF, CWC22, LOC283693, SNRNP35, UPB1, CFP, RNA28S5, PIK3CA, BTN3A3, STK17B, ZPR1, TRAPPC4, LOC100507283, CCR10, SEC61B, RAD17, RRS1, LOC400927, ATP5PF,
EXOSC3, CHMP7, AKR1A1, SURF6, RAVER1, LOC100507250, RHOG, VWA8, LAPTM5, LOC284837, UBALD1, EEFSEC, PPP3CC, RPL10A, SUPT4H1, DERL3, DCAKD, SNRPF, ALDOC, MIR3651, HIGD2A, PDE6D, SH3TC1, ATP23, GEMIN2,
FAM24B-CUZD1, POU2F1, URB1-DT, ABRACL, FUNDC2, GLRX, ACYP2, RASSF5, TNFRSF18, ITGB7, CIRSR, RPLP0, SNORA84, ZSCAN9, PRPF3, PHF5A, NMI, RPS19BP1, MTRNR2L8, CYBC1, ZNF837, UBR7, TRAF1, C16orf86, ERP29,
CBX7, PMF1, RNPS1, NRF1, RUMY2, SNORD14B, RAB30, TTF1, PRR4, NUDT21, MIR1909, C19orf47, KCNN1, THOP1, E2F8, ZBED3-AS1, YBEY, PRH1, CBFB, XPNPEP3, MIR3198-2, KAT5, SH3KBP1, CD2BP2, DTNBP1,
H3P6, TFB1M, SYF2, MAP3K5, MYO1G, EVL, HNRNPA1L2, COMMD6, MIR1204, GGA2, RIC1, DNAAF2, NAALADL1, LY75-CD302, FBXO38, ATP5MC2, NDUFAF4, CCDC32, WEE2-AS1, USP30-AS1, C21orf91-OT1, ZNF671, BCL6B, LMAN1, VPS37B,
RAD51L3-RFFL, NCKAP1L, LIPT1, KIF21B, SYNE3, DIS3, RPL36, MT-TV, SRP54-AS1, CENPP, GATM, PMS2P5, POLR3K, SETX, PDE7A, LOC256880, TIMM44, INHBE, BLOC1S4, IFNAR2, SLC7A7, ARL5A, GTPBP6, KLHL28, RAPGEF1,
PLCXD1, UBE2J1, ZNF668, FBXW8, TRAPPC9, PTK2B, CARM1, SPDYE3, LIG1, ARMH1, FBXO46, PROB1, ATAD3C, MIR600HG, HAUS4, INPP5B, ARHGDIB, POPDC2, P2RY11, PPP6C, MUC12, LSM12, CXCR5, LYSMD2, C19orf48P,
FAM156A, STAT5A, ZAN, RIMS3, NIF3L1, STK16, SEPHS1, BGLAP, LOC100127974, SNORA53, ECD, BYSL, SLC43A1, CNPPD1, DUS3L, POLM, MAPKAP1, PKD1L3, SPOUT1, APOM, ZNF22-AS1, PTRHD1, CDK9, LOC100288842, ZNF222,
TERT, TCEANC, ZDHHC14, TNIP1, PANK1, DNAH7, CRSP8P, SLC12A2-DT, R3HDM4, FAM32A, TNFSF9, RNASEH2C, ARHGAP9, ELOC, DDX54, BUD31, RFC3, GTF2H2C, M6PR, CCDC88B, FABP6, ADORA2A, RRP8, NDUFAF1, PAAF1,
CYP2R1, ALKBH7, TCP10L, HLA-C, TBC1D15, RPS2, NOC4L, PELI1, RPL23AP53, RPL37A, LPXN, ITGB3BP, ZNF26, ISG20, DCAF13, PPP2R3C, KBTBD3, YME1L1, FBXO43, GMIP, TCTN1, KANK3, HCST, LOC100130691, KCNN3,
SNHG32, ZNF385C, SOCS1, RAB35, ACD, FLJ13224, CYB5R4, GBE1, SOWAHD, ZNF490, PPP1R9B, BABAM1, ATF5, CCDC73, EDEM1, MRPL34, KDM8, SRSF3, TUBA8, OSCAR, ZNF563, SESN2, ZNF821, STK4, SCARNA2,
SULT1A3, LIN54, DIABLO, POLL, MEI1, OTUB1, PEX14, MAPKAPK2, ETS1, RASA4CP, PARP16, CCDC163, PFKL, ZNF773, ZNF384, HLA-DMB, UQCR11, MARK4, KCTD18, MIR3620, RSL1D1, TRAF3IP3, NEK9, ARID5A, ESAM,
LOC100132352, UTP11, LRP2BP, TCF4, PSMD7, B9D2, ACAP1, SP4, SIDT1, LIPE, TOR3A, FRAT1, ATP5MK, PLEKHJ1, SEMA4A, HDAC5, BTBD2, AKAP13, GTF2F1, IRF2BP1, RFFL, MIR4667, ADO, N4BP3, WBP11,
VPS26C, UBXN11, TAS2R20, MRPL48, MRPL39, PYCR1, OXLD1, RFX3, STK10, RENBP, STK11, PHB2, ZNF106, H2AC12, LOC100291105, NIN, COQ2, ZNF749, TEX10, ZNF595, MRPS33, SLC71A3P, SCOC-AS1, MIR3654, MARCKS,
DYM, ELOB, PSMA6, RNF5P1, WDR36, MGC72080, SIAH2, LOC728752, CHERP, C12orf60, RGS14, SNORD58B, ZNF740, GTF2H3, PRDX5, ANKRD16, SEPTIN9, ZNF672, ZSCAN32, CCAR2, ANKLE1, GEN1, RNF135, H1-4, LOC374443,
AREL1, ITGAL, HNRNPC, GHRL, SWSAP1, RPL23P8, NDUFB7, ZNF439, RPL15, APRT, RND1, CUL3, NAPA, PRKD2, ZNF48, JAK3, IQCB1, NDE1, CTDSP1, RPL39, ELK4, FBXO8, AHSA1, ZNF140, IRAK1BP1,
LIMS2, MRPL24, GM2A, ZCCHC8, SDHAF1, TBX6, RAD51C, TMCC3, MIR4750, CDCA7, MBNL3, ADORA2A-AS1, GRK3, ICOSLG, RPS10-NUDT3, SEC11C, NPM3, BCDIN3D, SLC7A5P1, PVRIG, THEMIS2, JPH4, ZNRD2, TMEM223, POLR2C,
NR4A2, TMEM86B, TPK1, MYO1F, MALT1, LOC100505991, ACTR2, C18orf32, DMC1, LOC100507670, DBI, UTP23, PPAN-P2RY11, LOC401010, SP110, POLR1E, LOC728975, C16orf95, IDH2, SLC2A5, SLC35A4, CNTRL, CCNG2, FAM53A, PTGER4,
E2F5, TTC1, RPS15A, TRIM35, PRDM1, EPCIP-AS1, MTFR2, MARCHF3, PLEKHH3, OPRL1, MT-TT, XPOT, CXXC1, DENND1A, TMC8, TMPO-AS1, H2BC7, ZNF318, COX5B, NLRC4, NFX1, LOC100507306, C2orf42, CUEDC2, CORO7-PAM16,
ZNF404, LIMD2, LINC00910, NAPSA, IMP3, DDX41, ARMC6, MIF-AS1, CCDC122, KLRG1, PGBD4, CARD8-AS1, PRDM15, MT-TE, DOCK10, CLNS1A, JDP2, SNAI3, NDST2, MIF, LARS1, WDR54, RNPEPL1, CTSH, H3C2,
ASF1B, RAN, ZNF530, RPS12, TTC9C, C21orf91, IL10RB-DT, LINC01003, PCED1B, DAD1, ZNF85, ABHD6, LOC100507546, REPIN1, DNAI7, CHST7, ASMTL, TGS1, PPP1CA, EIF2B1, C2orf76, ACSBG2, BLOC1S1, IER5, STPG4,
AP3S1, MCM2, IER3IP1, RB1, GPX4, SCYL3, FAM81A, NDUFS5, PCBP2, CEP70, RPS26, RBM3, SMAD1, TIMM23B, LRCH1, SNORD42B, NDUFB6, PPP1R7, TBXAS1, MED30, MZT2B, INO80C, PSMD13, RPL23, SH2D2A,
LOC100130856, PAN3, DDX19B, H4C16, SNRNP200, SGF29, KYAT1, RPL19P12, MED4, MIR4723, FBXW11, BICRAL, STX18-AS1, ILF3-DT, MRPL12, TCEA1, MT-TA, HEMK2, EAPP, PIM2, MIS18BP1, ACTR3C, WDR5B, TEKT4P2, DENND11,
UBE2R2, BUB1, FCER1G, MTRNR2L1, ITM2C, HDHD2, RPL7A, MVB12A, RBM38, NKAPP1, TOMM20L, NAIF1, FAM117A, HDGFL3, COG8, ITGB2, PSMC1, FAAP20, IRF1, NFYC-AS1, TAPT1-AS1, ARFRP1, SDHD, PGM5P2, CORO7,
LAMB2P1, BAX, EML2-AS1, EIF1B-AS1, TSLIG3B, RPL4, EXOSC4, STOML2, SNORD48, ZNF225, GTF3C2-AS1, GUCD1, STARD5, BLOC1S1-RDH5, RAB40B

Gene set: GRANTA-519
disease: lymphoma, B cell (Cell Line Ontology, CLO_0003561)
